Relations of Homo sapiens ITGA3 in MSigDB transcription factor motif sets, through Pathway Commons

ITGA3 has its expression controlled by BPTF; DDIT3; E2F1; ESRRA; FOXA1; FOXF2; FOXI1; FOXJ1; FOXO3; FOXO4; GTF2A1; GTF2A2; HNF4A; MAZ; MYOD1; PAX4; PITX2; REPIN1; SF1; SP1; TCF3; TEAD1; TLX2; ZBTB14; ZEB1.